# PMC8200445-JCSM-12-629-s001.xlsx-Meta Gene DE - Y RET-Gene Symbol RET

Organism: Homo sapiens
Source: Enrichr library Rummagene kinases
Set type: gene sets mined from supplementary tables of open-access papers
Resource: https://rummagene.com/

Genes (884):
AARS1, AASS, ABCC5, ABCG1, ABLIM3, ACADM, ACLY, ACSL6, ACTN2, ACTN3, ACTR3, ADA, ADAMTSL3, ADCY3, ADGRL2, AGGF1, AIF1, AK1, AKAP3, AKAP6, ALDH1B1, ALOX5AP, ALPK3, ANGPTL2, ANKRD12,
ANKRD6, ANXA1, ANXA2, ANXA2P2, ANXA4, ANXA7, AOAH, AOC3, APLNR, APLP2, APOBEC3B, APOBEC3D, APOBEC3F, APOBEC3G, APOBEC3H, APOC1, APOE, APOM, APP, AQP4, ARB2A, ARF3, ARFGAP2, ARG2, ARHGAP25,
ARHGDIB, ARHGEF17, ARHGEF2, ARHGEF9, ARL4C, ARMCX2, ARPC1B, ARPC5, ART3, ASAP2, ASB9, ASF1A, ASTN1, ATP1A1, ATP1B3, ATP2B2, B2M, B4GAT1, BAG2, BAZ1A, BBLN, BBS4, BCHE, BEX4, BGN,
BID, BLM, BMP5, BOLA2, BOLA2B, BPHL, BST2, BTG1, C3AR1, CA3, CACNA1S, CACNB3, CACNG1, CALU, CAMK2A, CAMSAP2, CAP1, CAPN6, CAPZA1, CASP1, CASP3, CASP4, CASP5, CASP7, CAV1,
CAV2, CAV3, CBL, CBR1, CBX1, CBX7, CCL2, CCL5, CCL8, CCN4, CCND1, CCND2, CD14, CD151, CD2, CD200, CD34, CD48, CD53, CD81, CD83, CD86, CD93, CDC25B, CDC40,
CDH5, CDK6, CDKN2A, CDKN2B, CES1, CES1P1, CHAF1B, CHGA, CHMP2B, CHN1, CHP1, CHRNA5, CHST1, CHST7, CHTOP, CILP, CIRBP, CKAP4, CKMT2, CLCN1, CLCN5, CLDN5, CLEC11A, CLIC1, CLIC4,
CNKSR2, CNN3, CNOT4, COIL, COL15A1, COL18A1, COL1A1, COL1A2, COL3A1, COL4A1, COL4A2, COL5A2, COL6A1, COL6A2, COL6A3, COPE, COX4I1, COX5A, CPE, CPS1, CRIP2, CRTAP, CRY1, CRY2, CRYBG1,
CSE1L, CSF1R, CSF2RB, CSK, CSPG4, CSTF2T, CTAGE1, CTAGE15, CTAGE4, CTAGE6, CTAGE8, CTAGE9, CTDSPL, CTNNBIP1, CTSK, CTSO, CTSS, CTTN, CUL3, CUL5, CX3CL1, CXCL10, CXCL9, CXCR4, CYFIP1,
CYP4B1, DAB2, DACH1, DAPK1, DBN1, DCHS1, DDN, DECR1, DEGS1, DEK, DENND5A, DEPP1, DHFR, DHFR2, DHPS, DIAPH2, DIMT1, DIO3, DIP2C, DKK3, DLC1, DLK1, DNAJB9, DNMT1, DOCK1,
DOCK10, DOLPP1, DPYSL2, DYRK3, DZIP3, E2F3, ECM2, ECPAS, EDNRA, EDNRB, EEF1A1, EEF1A1P5, EEF1D, EFCAB14, EFEMP2, EFNA1, EGFR, EIF2A, EIF2AK2, ELMO1, EMP1, EMP3, EN2, ENDOG, ENO1,
ENPP2, ENTREP3, EPB42, EPHB1, EPS15, ESM1, ETS1, ETV6, EXOC3, EXOSC10, EXOSC7, EXOSC8, EXT1, F2R, F3, FAAH, FABP4, FABP5, FABP5P3, FAH, FAM171A1, FAM216A, FAM50A, FAM50B, FAP,
FAT1, FAU, FBXL7, FBXO21, FCER1A, FCER1G, FCGRT, FGF9, FGL2, FGR, FHIT, FKBP1A, FKBP1C, FLI1, FLOT1, FMOD, FOXN2, FOXO1, FOXO3, FPR2, FPR3, FSCN1, FUBP1, FUCA1, FYN,
FZD6, G3BP2, GADD45A, GALNS, GATD3, GDPD5, GEM, GGPS1, GJA1, GJA4, GLMN, GLUD1, GLUD2, GMFG, GNAI1, GNB1, GNG11, GOT2, GPRASP1, GREM1, GUCY1A1, GUCY1A2, GZMA, GZMB, GZMH,
H2BC13, H2BC5, H6PD, HARS2, HCLS1, HDAC3, HDAC5, HDDC2, HDGF, HEPH, HHEX, HIBCH, HIF1A, HLA-DMB, HLX, HMG20B, HMGCR, HMGN1, HNRNPDL, HNRNPU, HOXB7, HPCAL1, HPN, HRK, HSD11B1,
HSPB2, HSPB6, HSPG2, HTRA1, HYAL1, HYAL2, ICAM2, ID2, IDO1, IFI27, IFI27L1, IFI27L2, IFI44, IFIT1, IFIT1B, IFIT2, IFIT3, IFITM2, IFITM3, IFNGR2, IGF1, IGFBP2, IGFBP3, IGFBP4, IGFBP7,
IGSF6, IK, IL1R2, IL3RA, IL4R, IMP4, IMPDH1, IMPDH2, INHBB, INSIG1, INSIG2, IQGAP1, IQGAP2, IRAG2, IRAK1, IRF3, ISCA1, ISG15, ITGA6, ITGAE, ITGAM, ITGB2, ITGB3BP, ITGB5, ITIH4,
ITM2A, ITPKB, ITPR1, ITPRID2, JADE2, JAM3, JCAD, JUNB, KAZALD1, KBTBD2, KCND3, KCNJ8, KDR, KIF1B, KIT, KITLG, KL, KLRB1, KPNA2, LAMA4, LAMB1, LAMB2, LAMC1, LANCL1, LAPTM5,
LARP4B, LAS1L, LASP1, LBP, LCP1, LDB2, LETMD1, LGALS1, LGALS3, LGALS3BP, LGI1, LHFPL2, LILRA1, LILRA2, LILRA3, LILRA4, LILRA6, LILRB1, LILRB2, LILRB5, LIPA, LIPT1, LMO1, LMOD1, LOX,
LOXL1, LPP, LSM14A, LST1, LTBP2, LTBP4, LUC7L3, LUM, LUZP1, LY86, LY96, LYN, LYPLA1, MAL, MALT1, MAMLD1, MAN2B1, MAP4K4, MAPK12, MARCKS, MARCKSL1, MAST4, MBD4, MDC1, MDH2,
ME2, MECOM, MEOX1, MEST, MFHAS1, MGLL, MGP, MIA2, MICAL2, MIF, MIPEP, MKLN1, MLLT11, MNDA, MRPL23, MRPL49, MRPS14, MSN, MSTN, MSX1, MTCL1, MTMR4, MX1, MX2, MYBPH,
MYD88, MYF6, MYH10, MYH9, MYO10, MYO1B, MYO1D, MYOC, MYOZ2, N4BP2L1, NAA10, NAMPT, NDC80, NDUFAB1, NDUFS2, NENF, NFATC3, NGDN, NID1, NID2, NKG7, NMT1, NNT, NOTCH3, NOTCH4,
NQO1, NR2C1, NRP1, NT5C2, NUCB1, NUDC, OARD1, OAS2, OCRL, ODF2, OIP5, OLFM1, OLFM4, OLFML1, OLFML2B, ORC3, OSTF1, OTUD4, P2RX3, P2RX5, P2RY2, P4HB, PABPC1, PABPC3, PABPC4,
PAF1, PAMR1, PAN2, PANX1, PARM1, PARVA, PBX3, PCDH17, PCDH8, PCLAF, PCNT, PCOLCE, PCSK5, PDE4DIP, PDGFRB, PDHA1, PDHB, PDZD2, PEA15, PECAM1, PEG10, PENK, PFKFB2, PFN1, PGAM2,
PGK1, PHIP, PHKG1, PHLDA1, PHTF1, PICK1, PIGH, PIK3CG, PINK1, PITPNM1, PKNOX1, PKP1, PKP2, PLAU, PLCG2, PLEKHB1, PLEKHO2, PLOD1, PLOD2, PLS3, PLXND1, PMAIP1, PMP22, PNISR, PNP,
POLD4, POLR2C, POLR2D, POLR2I, POLR2J, POLR2J2, POLR2J3, PON2, POP5, POU3F2, PPARG, PPIA, PPIC, PPM1B, PPM1H, PPP1R16B, PPP1R3D, PPP1R7, PPP2R3A, PQBP1, PRCP, PRDM1, PRKAA2, PRKAB2, PRKAG1,
PRKAR2B, PRP4K, PRPF31, PRPH2, PRRG1, PRUNE2, PSMB8, PSMB9, PSMC3, PSMD8, PTGDS, PTN, PTPN9, PTPRB, PTPRE, PTPRO, PTPRR, PTTG1IP, PUM1, PURA, PVALB, PXDN, PYHIN1, QPCT, RAB13,
RAB31, RAI14, RALB, RAP2A, RAPGEF5, RASGRP2, RASSF2, RBFOX2, RBM5, RBP1, RCBTB2, RCHY1, RCN1, RECK, RFTN1, RGL1, RHOG, RIN2, RIOX2, RIPOR2, RIT1, RMND5A, RNASE1, RNASE6, RNF6,
RPA1, RPL3, RPL3L, RPP40, RPS4X, RRAS, RRAS2, RRM1, RSBN1, RUFY3, RUSC1, RYR1, S100A10, S100A11, S100A13, S100A4, S1PR1, SAMD4A, SASH1, SAT1, SCN2B, SEC24D, SEL1L3, SEMA4D, SEPTIN4,
SEPTIN9, SERBP1, SERINC5, SERPINB9, SERPINH1, SERPINI1, SF3A3, SFMBT1, SFRP4, SGCB, SGCE, SGCG, SH2B3, SH3BGRL, SH3BP5, SHMT2, SIK2, SIVA1, SKI, SLC12A2, SLC1A7, SLC25A5, SLC29A2, SLC35A3, SLC39A14,
SLC7A1, SLC7A6, SLC9A6, SLC9A8, SLCO2B1, SLPI, SMAD9, SMAGP, SMARCA1, SMS, SNAI2, SOCS2, SORD, SOX15, SOX4, SP4, SPARC, SPARCL1, SPCS2, SPRY1, SPRYD7, SPTA1, SQLE, SREBF1, SRGAP3,
SRP54, SRPX, SRSF5, SRSF7, SSBP2, SSPN, SSX2IP, ST6GALNAC2, STAG1, STAT6, STK10, STK38L, STK39, STOM, STX16, STX2, SUCLA2, SV2B, SYF2, SYT11, TAF10, TAF12, TAF7, TAGLN2, TANC2,
TBC1D9, TCF4, TCTA, TENM4, TFEC, TFPI2, TGFB1I1, TGFB2, TGFB3, TGIF2, THAP12, THBS3, THBS4, THUMPD1, THY1, TIE1, TIMP1, TIMP2, TKT, TLR5, TM4SF1, TMED5, TMEM123, TMEM243, TMEM59,
TMSB10, TMSB4X, TNC, TNFAIP1, TNFAIP3, TNFRSF10A, TNFRSF10B, TNFRSF10C, TNFRSF10D, TNFRSF21, TNFRSF25, TNFSF10, TNN, TNPO3, TOB2, TOP2A, TOR1AIP1, TP53I11, TPBG, TPM4, TPR, TRAF5, TRAK1, TRAK2, TRAM2,
TRAPPC6A, TRIB2, TRIL, TSC22D1, TSPAN6, TSPAN9, TSPO, TSR2, TUFM, TUSC3, TYROBP, U2SURP, UAP1, UBE2B, UBE2C, UBE2L6, UBQLN2, UCHL1, UCHL3, UCP2, UNC13B, UNC5B, UNG, UPF3A, UQCRQ,
USO1, UTRN, VAMP8, VASH1, VEGFB, VIM, VLDLR, VPS8, WARS1, WBP4, WDR77, WEE1, WIPF1, WSB2, XAF1, XRCC5, YAP1, YES1, YPEL1, YWHAB, ZBTB16, ZBTB22, ZBTB40, ZC3H3, ZC3HAV1,
ZFHX3, ZFP37, ZNF23, ZNF274, ZNF45, ZNF76, ZXDA, ZXDB, ZZZ3

Study: PMC8200445
